Organism: Mus musculus
Source: Rat Genome Database disease ontology annotations
Further genes annotated only to more specific terms: 474
Evidence codes: IEP expression pattern; IMP mutant phenotype; ISO sequence orthology

Genes annotated directly (6):
- Cdk5 (cyclin dependent kinase 5): ISO from CTD PMID:26945731
- Gsk3b (glycogen synthase kinase 3 beta): ISO from CTD PMID:26945731
- Hdac1 (histone deacetylase 1): IEP PMID:22918830
- Mapt (microtubule-associated protein tau): ISO from CTD PMID:10604746; ISO PMID:28721361 | treatment, ISO PMID:22874558; ISO PMID:27998769
- Pecam1 (platelet/endothelial cell adhesion molecule 1): IEP PMID:21839061
- Ppp2r5d (protein phosphatase 2, regulatory subunit B', delta): IMP PMID:21482799

Disease: tauopathy
A neurodegenerative disease that has material basis in the pathological aggregation of tau protein in so-called neurofibrillary tangles (NFT) in the human brain.
Identifier: DOID:680
Synonyms: tauopathies
Parent terms: is a neurodegenerative disease
Child terms with annotated genes: Alzheimer's disease (469); progressive supranuclear palsy (11)
